Organism: Homo sapiens
Source: TISSUES (Jensen lab), knowledge channel; confidence from 1 to 5
Aspect: BrendaTissueOBO

Genes annotated directly: confidence 4, UniProtKB-RC (8):
PLCG1, TRAIP, TRIM21, TNFSF11, GRB2, TCF4, EXOSC10, CD99L2

Term: pre-T-lymphocyte
Identifier: BTO:0001145
Parent terms: is a T-lymphocyte
Child terms with annotated genes: thymocyte (8)
